# HMGA2 (high mobility group AT-hook 2)

Organism: Homo sapiens
Source: ChEA3 tissue library, upper GI
Content: genes co-expressed with the factor in samples of this tissue

Co-expressed genes (300):
NAP1L1, OR4K16P, BUD31, PHF2P2, KRTAP19-5, EIF3E, EVL, RP11-3J10.7, AGBL5, NUP42, RPS17, HMGB1P13, POLR3G, IGF2BP1, RP11-60E8.4, RP3-347M6.1, RP11-548K12.7, CKS1B, RAN, RP11-241F15.10, SLC15A5, RPS7, RPS10P20, H2AX, RP11-760D2.10,
RP11-960H2.2, BTG3P1, SNAI2, RPL27, TMEM89, C8orf33, TRIM64, KLF2P3, EIF2S2, RP11-305A4.5, SRY, RP11-1012A1.7, KIF11, RP11-301G19.2, SRSF3, MTCO3P12, CRYBB3, RPS20P24, PPIAL4A, EIF3J, LRRC42, TFAMP1, DEFB134, BRMS1L, RFKP1,
RP11-428G5.4, IKZF4, RP11-697G4.4, NUP58, ATP5MFP1, CFAP144P1, MT-ND4, SAMM50, RP11-420H19.3, RP11-1110J8.1, HNRNPA1P1, MT1B, CDCA2, AC012671.2, RP11-169K19.1, FAM32BP, GLULP4, RP11-60C6.5, TRIM64DP, ZNF320, DCAF13P2, OR2W5, NUCKS1, RP11-4M23.7, LDHB,
CLSPN, MLLT3, RP11-404O13.4, GAPT, STK33, PHB1P17, C19orf25, UTP14A, CTD-2008P7.5, POTEB3, RAB9AP2, RPS12P10, RP11-511H9.3, RP11-306I1.1, CD300E, RP11-665C16.8, RP4-801G22.2, RP4-581O6.1, RPL28, EIF3H, SETP16, DHDH, PCDHA2, ATP6V0CP3, CEP63,
GGTLC3, BCORL1, RP1-34B20.19, PA2G4P3, MT-ND3, RP11-307N16.7, RP11-55C6.1, KNL1, PIGFP1, SAXO4, RIOX2, WARS1P1, FAM153A, MTND2P8, SMARCA1, FCRL1, SLC25A6, RP11-96K14.1, PLCH1, RP11-444K7.8, DTL, CBX3, UBE2J2, ELP6, S100A5,
PTOV1, RTCB, RPL36A, RBBP4P5, ZBED5, GDAP1, KIF4A, RPL19, PBK, MNX1, RP5-890O15.3, RP11-449I17.9, OR7E122P, BACC1, RPL36AP35, MTATP6P22, RAB38, KHDRBS1, RPS24, CPSF3, SPMIP4, AC012306.2, MTF2, RPL24, RP11-15H7.2,
FAM197Y9, MYO1B, LY6G6F, EXO1, PRSS42P, UBE2E3, RPL30, DSCR8, RP5-935K16.2, MRPS33P2, TP73, CHLSN, ATP5MJ, RP11-344N10.4, HNRNPD, PSG8, H3P38, POTEI, MTCYBP21, HLA-DPA3, RP11-65J3.6, MT-ATP8, AC099799.1, RP1-199J3.5, HACD1,
RNF121, MRPL51, TAAR2, MEA1, FO538757.2, RNF215, NPM1, USP1, PGBD1, CBX5P1, FANCD2, PDAP1, RPS4XP23, RP11-328J14.2, SAP30, BCAT1, HSPD1, MTND6P22, HBZP1, GLI3, MT-ND1, ALG1L10P, PA2G4, BIRC5, SHD,
ZNF334, DDX39AP1, RP5-944M2.4, AC100821.1, CTD-2026D23.1, SDCBPP2, HLA-DRB2, AC010677.5, H3P6, RP11-726G23.10, C3P1, NMNAT1P3, MRPL9P1, LL0XNC01-39B3.1, PRAMEF14, MRPS21P6, KPNA2, CDC20, MT-CO2, PRR11, IVD, RP11-206P5.2, AC093106.4, RP11-1085N6.1, FTH1P26,
NIPSNAP1, RPS12, MAGEB10, FAM47C, RP11-32A1.2, RPL12P18, DDX56, AC112719.1, SNRPEP3, NACA, CBX1, MZT2B, KCNC1, PCDHGA8, STIL, CDCA7L, RP11-401E5.2, GS1-164F24.1, LDHAL6DP, RAD51, ZNF728, UNC5C, SLCO1A2, HNRNPA3, CCT2,
DDX20, RPL6, RPL35, CDK1, MRPL51P2, ATAD2, BCL11A, ARHGAP42P2, ACTR6, TENM3, MTND5P10, RP11-430K21.2, MCM5, RP11-73B8.2, ZSCAN18, PARP2, MANSC4, ARMC6, PHKBP2, LLNLF-18A12.1, CLEC12A, SNX6, BRS3, SEM1P1, AC017080.1,
TGIF2, HSD17B10, PGAP2, EXOSC9, AKAP8P1, RP11-1003J3.1, RP11-10I6.2, ZNF281, RAC2, GRM5, TSLIG3B, MTRNR2L7, PDCL2P2, ZCRB1, GAPDHP63, GMFBP1, ZNF43, RP11-331H2.3, FAU, PCM1, EIF3I, DEFB113, DNAAF3, OR13D3P, COX7A2
